# Gm5460

Organism: Mus musculus
Source: miEAA, miRTarBase mature

microRNAs (3):
mmu-miR-541-5p, mmu-miR-743a-3p, mmu-miR-743b-3p
